PPP2R5D (Homo sapiens): relations recorded in curated interaction databases

PPP2R5D interacts with ACACA (BioGRID) [PMID 35483524]; AGPAT1 (BioGRID) [PMID 33961781]; AIFM1 (BioGRID) [PMID 33961781]; ALDH2 (BioGRID) [PMID 26186194, 28514442, 33961781]; ARHGEF2 (BioGRID) [PMID 29089450]; ARL2 (BioGRID) [PMID 12912990]; ARMC10 (BioGRID) [PMID 33961781]; ARPC1B (BioGRID) [PMID 22863883]; ARPC2 (BioGRID) [PMID 22863883]; ASPDH (BioGRID) [PMID 33961781]; ATF6 (BioGRID) [PMID 33961781]; ATG9A (BioGRID) [PMID 34369648]; BAG1 (BioGRID) [PMID 34428256]; BAG2 (BioGRID) [PMID 33961781]; BCAT1 (IntAct/BioGRID) [PMID 26186194, 28514442, 33961781]; BHLHE40 (IntAct) [PMID 23555304]; BICD2 (BioGRID) [PMID 28718761]; BMP7 (IntAct/BioGRID) [PMID 28514442]; BTBD6 (IntAct/BioGRID) [PMID 28514442, 33961781]; BUB1B (BioGRID) [PMID 23345399]; C18orf21 (BioGRID) [PMID 33961781]; C1orf35 (BioGRID) [PMID 33961781]; C9orf78 (BioGRID) [PMID 35241646]; CAST (BioGRID) [PMID 35831314]; CCDC61 (IntAct/BioGRID) [PMID 26496610].
PPP2R5D interacts with CCHCR1 (IntAct/BioGRID) [PMID 26496610]; CCNF (BioGRID) [PMID 33729478]; CCNG1 (IntAct/BioGRID) [PMID 26186194, 28514442, 33961781]; CCNG2 (BioGRID) [PMID 28514442, 33961781]; CCR1 (BioGRID) [PMID 33961781]; CDC25C (IntAct/DIP) [PMID 17110335, 18056802]; CELA3A (IntAct/BioGRID) [PMID 28514442, 33961781]; CERS3 (BioGRID) [PMID 33961781]; CFTR (IntAct) [PMID 36012204]; CHEK2 (IntAct/BioGRID/HPRD) [PMID 15380617]; CHST10 (BioGRID) [PMID 33961781]; CIR1 (BioGRID) [PMID 33961781]; CLOCK (BioGRID) [PMID 23555304]; COLGALT1 (BioGRID) [PMID 35831314]; CRY1 (BioGRID) [PMID 23555304]; CRY2 (BioGRID) [PMID 23555304]; CSNK1A1 (BioGRID) [PMID 35831314]; CSNK1E (BioGRID) [PMID 23555304]; CSNK2B (IntAct/BioGRID) [PMID 23555304]; CTR9 (IntAct/BioGRID) [PMID 26496610]; DCUN1D5 (BioGRID) [PMID 35831314]; DDRGK1 (BioGRID) [PMID 32807901]; DELEC1 (BioGRID) [PMID 23555304]; DGCR2 (BioGRID) [PMID 33961781]; DHPS (BioGRID) [PMID 22863883].
PPP2R5D interacts with DNAAF5 (BioGRID) [PMID 26344197]; DNAJB7 (BioGRID) [PMID 33961781]; DNAJC12 (BioGRID) [PMID 33957083]; DNASE2B (IntAct/BioGRID) [PMID 26186194, 28514442, 33961781]; DUSP19 (IntAct/BioGRID) [PMID 27880917]; DYDC1 (IntAct/BioGRID) [PMID 32296183]; DZIP1 (IntAct) [PMID 21878643]; EDC3 (BioGRID) [PMID 33961781]; EFTUD2 (BioGRID) [PMID 28515276]; EMC4 (BioGRID) [PMID 33961781]; EZH2 (BioGRID) [PMID 36517590]; FAM43A (IntAct/BioGRID) [PMID 26186194, 28514442, 33961781]; FANCD2 (BioGRID) [PMID 31180492]; FBXL3 (IntAct/BioGRID) [PMID 28514442, 33961781]; FEN1 (BioGRID) [PMID 22863883]; FKBP5 (BioGRID) [PMID 35271311]; FOXF1 (BioGRID) [PMID 33961781]; FSD2 (IntAct/BioGRID) [PMID 25416956]; GATD1 (IntAct/BioGRID) [PMID 28514442, 33961781]; GOPC (BioGRID) [PMID 22863883]; GOT1 (BioGRID) [PMID 33961781]; GPR17 (BioGRID) [PMID 33961781]; GPR37 (IntAct/BioGRID) [PMID 28514442, 33961781]; GRIN2A (BioGRID) [PMID 33961781]; GSK3B (BioGRID) [PMID 22893788].
PPP2R5D interacts with H2AB1 (BioGRID) [PMID 33961781]; HAND1 (BioGRID/HPRD) [PMID 14636580]; HAND2 (BioGRID/HPRD) [PMID 14636580]; HECTD1 (BioGRID) [PMID 22863883]; HLA-DRA (BioGRID) [PMID 33961781]; HNRNPC (BioGRID) [PMID 35831314]; HOOK1 (BioGRID) [PMID 28718761]; HYPK (BioGRID) [PMID 33961781]; KCNK3 (IntAct) [PMID 36012204]; KLHL14 (BioGRID) [PMID 33961781]; KYAT1 (BioGRID) [PMID 33961781]; LARS1 (BioGRID) [PMID 26344197]; LHFPL2 (BioGRID) [PMID 33961781]; LMBR1L (BioGRID) [PMID 31073040]; LPP (BioGRID) [PMID 22863883]; LURAP1 (BioGRID) [PMID 33961781]; MAD2L1 (IntAct) [PMID 21666598]; MAP3K3 (IntAct) [PMID 16407301]; MAPT (IntAct) [PMID 35063084]; MAT2B (BioGRID) [PMID 35831314]; MCM2 (BioGRID) [PMID 25963833]; MORF4L1 (BioGRID) [PMID 33961781]; MSN (BioGRID) [PMID 35831314]; MYC (BioGRID) [PMID 35013218]; NEK1 (BIND/IntAct) [PMID 14690447].
PPP2R5D interacts with NGB (BioGRID) [PMID 31405213]; NIF3L1 (BioGRID) [PMID 22863883]; NRSN1 (BioGRID) [PMID 33961781]; NTNG1 (BioGRID) [PMID 33961781]; NTRK1 (BioGRID) [PMID 25921289]; OPTN (BioGRID) [PMID 33545068]; P2RX6 (BioGRID) [PMID 33961781]; PDLIM5 (BioGRID) [PMID 33961781]; PER2 (IntAct) [PMID 23555304]; PFDN5 (BioGRID) [PMID 26344197]; PFN1 (BioGRID) [PMID 34079125]; PGRMC1 (BioGRID) [PMID 31067491]; PHF11 (BioGRID) [PMID 33961781]; PHGDH (BioGRID) [PMID 36147463]; PIGT (BioGRID) [PMID 33961781]; PINK1 (BioGRID) [PMID 33961781]; PJA2 (BioGRID) [PMID 35918402]; PLEKHA4 (BioGRID) [PMID 31091453]; PLOD2 (BioGRID) [PMID 35831314]; PLS3 (BioGRID) [PMID 35831314]; PON2 (IntAct/BioGRID) [PMID 26186194, 28514442]; PPFIA1 (IntAct/BioGRID/HPRD) [PMID 16189514, 26496610, 29892012]; PPME1 (IntAct/BioGRID) [PMID 26186194, 28514442, 33961781]; PPP1CA (BioGRID) [PMID 25487150]; PPP1R7 (BioGRID) [PMID 35831314].
PPP2R5D interacts with PPP2CA (IntAct/BioGRID) [PMID 8703017, 18782753, 19156129, 26344197, 26496610, 27880917 and 2 more]; PPP2CB (IntAct/BioGRID) [PMID 18782753, 19156129, 26186194, 26344197, 26496610, 27880917 and 3 more]; PPP2R1A (IntAct/BioGRID) [PMID 18782753, 19156129, 19293187, 22939629, 23443559, 23555304 and 6 more]; PPP2R1B (IntAct/BioGRID/HPRD) [PMID 8703017, 16541025, 17540176, 22939629, 23555304, 26344197 and 1 more]; PPP2R2A (BioGRID) [PMID 26344197]; PPP2R2B (BioGRID) [PMID 33961781]; PPP2R2D (BioGRID) [PMID 26344197]; PPP2R5A (IntAct/BioGRID/HPRD) [PMID 8703017, 16541025, 26344197, 33961781]; PPP2R5B (HPRD) [PMID 8703017]; PPP2R5C (HPRD) [PMID 8703017]; PPP2R5E (HPRD) [PMID 8703017]; PPP4C (IntAct/BioGRID/HPRD) [PMID 18715871, 19156129, 27880917, 33961781]; PRDX1 (BioGRID) [PMID 22863883]; PRDX2 (BioGRID) [PMID 22863883]; PRKN (BioGRID) [PMID 35256949]; PRR14 (IntAct/BioGRID) [PMID 28514442, 33961781]; PSME1 (BioGRID) [PMID 35831314]; PTGES3 (BioGRID) [PMID 33961781]; PTPA (HPRD) [PMID 8703017]; PTPN18 (BioGRID) [PMID 33961781]; PTPRF (BioGRID) [PMID 26344197]; RAD51AP1 (BioGRID) [PMID 26186194, 28514442]; RAD9B (BioGRID) [PMID 33961781]; RANGAP1 (BioGRID) [PMID 22863883]; RAPGEF5 (IntAct/BioGRID) [PMID 28514442, 33961781].
PPP2R5D interacts with RDH8 (BioGRID) [PMID 33961781]; RDX (BioGRID) [PMID 35831314]; RELN (BioGRID) [PMID 33961781]; RHBDD1 (BioGRID) [PMID 33961781]; RNF115 (BioGRID) [PMID 33961781]; RNF4 (BioGRID) [PMID 29180619]; RORC (IntAct/BioGRID) [PMID 23555304]; RPA2 (BioGRID) [PMID 22863883]; RPL35A (BioGRID) [PMID 33961781]; RPS27 (IntAct/BioGRID) [PMID 28514442, 33961781]; RPS2P32 (BioGRID) [PMID 33961781]; RPS6KA2 (BioGRID) [PMID 31678930]; RRM2 (BioGRID) [PMID 26344197]; SARAF (BioGRID) [PMID 33961781]; SCGB1D1 (BioGRID) [PMID 33961781]; SEPTIN9 (BioGRID) [PMID 35831314]; SERBP1 (BioGRID) [PMID 33961781]; SGO1 (IntAct/BioGRID/HPRD) [PMID 16541024, 16541025, 21666598, 33961781]; SGO2 (IntAct) [PMID 16541025, 21666598]; SH3GLB1 (BioGRID) [PMID 22863883]; SLC25A6 (BioGRID) [PMID 33961781]; SLC39A7 (BioGRID) [PMID 33961781]; SNX1 (BioGRID) [PMID 35831314]; SNX27 (BioGRID) [PMID 28514442, 33961781]; SOX2 (IntAct/BioGRID) [PMID 23667531].
PPP2R5D interacts with SPRYD7 (BioGRID) [PMID 33961781]; SQSTM1 (BioGRID) [PMID 34079125]; STAU1 (BioGRID) [PMID 29395067]; TAF1 (BIND) [PMID 12808131]; TANK (IntAct/BioGRID) [PMID 30561431]; TF (BioGRID) [PMID 27173435]; TGM2 (BioGRID) [PMID 33961781]; TIPARP (BioGRID) [PMID 35439318]; TMOD1 (BioGRID) [PMID 34079125]; TMPO (BioGRID) [PMID 28902428]; TPD52L2 (BioGRID) [PMID 22863883]; TPGS1 (BioGRID) [PMID 33961781]; TRIM67 (BioGRID) [PMID 36215168]; TTC27 (BioGRID) [PMID 26344197, 33961781]; UBE2U (BioGRID) [PMID 33961781]; UPP1 (BioGRID) [PMID 33961781]; USHBP1 (IntAct/BioGRID) [PMID 25416956]; USP47 (IntAct/BioGRID) [PMID 28514442]; VWA2 (BioGRID) [PMID 33961781]; WIF1 (BioGRID) [PMID 33961781]; WNT3A (IntAct/BioGRID) [PMID 26186194, 28514442, 33961781]; XPO6 (BioGRID) [PMID 26344197]; YBEY (IntAct/BioGRID) [PMID 28514442, 33961781]; YWHAB (IntAct/BioGRID) [PMID 24255178]; ZRANB1 (BioGRID) [PMID 35944360].